Organism: Canis lupus familiaris
Source: Gene Ontology annotations
Aspect: biological process
Evidence codes: IEA electronic annotation

Genes annotated directly (2):
- SOX10 (SRY-box transcription factor 10): involved in, IEA
- SOX8 (SRY-box transcription factor 8): involved in, IEA

Further genes annotated to more specific terms (11):
QKI, IL1B, PRKCH, TGFB1, PRKCI, IL34, ZNF365, IL6, TNF, TNFRSF1B, NOTCH1

GO term: positive regulation of gliogenesis
Any process that activates or increases the frequency, rate or extent of gliogenesis, the formation of mature glia.
Identifier: GO:0014015
Synonyms: up regulation of gliogenesis; up-regulation of gliogenesis; upregulation of gliogenesis
Parent terms: is a regulation of gliogenesis; is a positive regulation of neurogenesis
Regulates: positively regulates gliogenesis
Child terms with annotated genes: positive regulation of glial cell differentiation (6); positive regulation of glial cell proliferation (5)
